Gene set: PE(18:1(11Z)/20:5(5Z,8Z,11Z,14Z,17Z))
Species: Homo sapiens
Database: Harmonizome dataset HMDB Metabolites of Enzymes
Link: http://www.hmdb.ca/metabolites/HMDB09038
Set type: metabolite
Association: protein-metabolite associations by manual literature curation
Measurement: association by literature curation

Genes (42):
- PLA2G10 (phospholipase A2 group X)
- PLD4 (phospholipase D family member 4)
- PLA2G3 (phospholipase A2 group III)
- PLA2G2F (phospholipase A2 group IIF)
- ATP8B2 (ATPase phospholipid transporting 8B2)
- PEBP1 (phosphatidylethanolamine binding protein 1)
- PISD (phosphatidylserine decarboxylase)
- ATP11C (ATPase phospholipid transporting 11C (ATP11C blood group))
- ABHD4 (abhydrolase domain containing 4, N-acyl phospholipase B)
- ATP10D (ATPase phospholipid transporting 10D (putative))
- ATP9A (ATPase phospholipid transporting 9A)
- ATP10A (ATPase phospholipid transporting 10A (putative))
- ATP8B1 (ATPase phospholipid transporting 8B1)
- PLSCR5 (phospholipid scramblase family member 5)
- PLA2G5 (phospholipase A2 group V)
- PLSCR1 (phospholipid scramblase 1)
- PLA2G4A (phospholipase A2 group IVA)
- PLD3 (phospholipase D family member 3)
- PLA2G6 (phospholipase A2 group VI)
- PLD2 (phospholipase D2)
- SELENOI (selenoprotein I)
- PLTP (phospholipid transfer protein)
- PLSCR3 (phospholipid scramblase 3)
- PEMT (phosphatidylethanolamine N-methyltransferase)
- PLA2G4B (phospholipase A2 group IVB)
- PLSCR4 (phospholipid scramblase 4)
- PEBP4 (phosphatidylethanolamine binding protein 4)
- ATP11B (ATPase phospholipid transporting 11B (putative))
- ATP8B4 (ATPase phospholipid transporting 8B4 (putative))
- ATP8B3 (ATPase phospholipid transporting 8B3)
- CEPT1 (choline/ethanolamine phosphotransferase 1)
- PLA2G2D (phospholipase A2 group IID)
- ATP11A (ATPase phospholipid transporting 11A)
- PLSCR2 (phospholipid scramblase 2)
- ATP8A1 (ATPase phospholipid transporting 8A1)
- PLA2G12B (phospholipase A2 group XIIB)
- ATP8A2 (ATPase phospholipid transporting 8A2)
- ATP10B (ATPase phospholipid transporting 10B (putative))
- PLA2G2E (phospholipase A2 group IIE)
- NAPEPLD (N-acyl phosphatidylethanolamine phospholipase D)
- PLD1 (phospholipase D1)
- PLA2G1B (phospholipase A2 group IB)
